# pharyngeal pumping (GO:0043050)

Organism: Caenorhabditis elegans
Source: WormEnrichr library GO Biological Process AutoRIF
Set type: genes linked to the term through PubMed papers that mention both

Genes (224):
eat-20, atp-2, F46C5.9, nhr-49, cpr-2, gpa-4, mev-1, myo-2, fat-7, pmk-1, rgs-7, gpa-14, itr-1, goa-1, flp-8, nlg-1, rho-1, src-1, clk-2, mgl-3, haf-2, gpa-17, gon-14, egl-19, odr-7,
gpa-11, acs-2, iff-1, drl-1, hlh-6, alfa-1, lys-7, gpa-5, csk-1, osr-1, cyc-1, gst-4, ser-1, nep-1, kin-10, avr-15, daf-16, pha-1, frh-1, kgb-2, flp-13, ari-1.1, mlt-10, ric-3, nhr-69,
acox-1.2, gpa-13, lin-3, dop-5, clec-60, nca-2, gcy-8, tps-1, eat-2, ubc-18, pgp-12, lin-35, let-60, pgp-5, acr-7, gpa-1, cul-3, nud-2, mod-1, fbl-1, eat-16, aak-2, flp-2, sir-2.1, unc-43,
tpk-1, tyra-2, skn-1, ser-2, pha-4, cyp-37B1, lev-8, age-1, sup-37, gpa-3, unc-7, glc-1, gpa-8, gpa-7, odr-2, flp-17, nhr-8, unc-77, nrx-1, bra-2, pgp-4, avr-14, bli-4, ins-18, pgp-7,
unc-68, tyra-3, rgef-1, gpa-15, bec-1, egl-8, ckr-1, gpa-12, lev-10, scl-2, eat-6, gpc-2, feh-1, mlc-1, nfi-1, ceh-10, acs-1, daf-2, gpa-16, ceh-23, hdl-1, nuo-6, rpl-18, bus-8, let-2,
daf-18, unc-47, ser-7, isp-1, unc-49, tph-1, egl-30, gcs-1, atf-7, sod-3, gpa-6, myo-1, gpr-1, unc-54, ceh-28, unc-64, gpa-2, irg-4, ctl-3, gsa-1, lin-15B, mgl-1, gst-10, dat-1, ser-3,
hif-1, mgl-2, mtl-1, gpb-1, sbt-1, mig-18, W06A7.4, acr-2, mek-1, hsp-16.1, egl-4, nud-1, ser-5, nuo-1, let-363, comt-4, mig-17, egl-21, acox-1.1, npr-28, unc-13, src-2, cyp-33E2, pgp-3, ifg-1,
akt-1, eat-4, pgp-6, egl-10, hsp-16.2, sek-1, bas-1, flp-7, shn-1, ceh-19, ser-4, myo-3, egl-45, ilys-3, unc-38, clec-87, hsp-90, tps-2, ric-8, gpr-2, gpa-9, dop-6, csq-1, cpt-1, acr-8,
gpc-1, nlp-8, pgp-13, K07C5.2, gpb-2, tpa-1, ttx-3, ahr-1, sbp-1, flp-24, sra-11, sup-35, pgp-2, lat-1, kel-1, ctl-2, exp-2, eat-5, let-23, bath-42, klf-3, unc-73, gpa-10, odr-3
